HSFY1 (heat shock transcription factor Y-linked 1)
Homo sapiens, ChEA3 tissue library, lymphatic

Content: genes co-expressed with the factor in samples of this tissue

Co-expressed genes (300):
RBMS2P1, CDY2A, OR8J3, OR2T1, AC004893.10, KRTAP10-7, RP11-583F24.5, USP17L6P, OR7A10, ZBTB8OSP1, ARF4P1, GMFBP1, SLC6A6P1, RPL23AP22, OR13C3, RPL7P28, OR10G1P, PHB1P20, ARL13A, AC002069.6, TOPAZ1, OR11K1P, CABP2, RARRES2P8, CTD-2144E22.11,
KRTAP10-9, SLC9B1P3, TCHHL1, OR7E97P, RP11-25L5.2, GS1-388B5.5, SPDYE13, SNURFL, AC066692.3, RP3-399J4.4, RP11-963H1.1, OR13C4, OR10J9P, MTND4P21, LSM3P4, ACTL7A, MTND6P9, CTD-2110K23.1, OR7E33P, OR9K1P, AC105342.1, RP11-457D20.1, RP11-75A9.3, CYP11B2, HSD3BP2,
AC007322.7, RP11-366M4.14, AC016907.2, ACTG1P3, RP11-30K9.7, CTD-2345M20.2, RP11-775L16.1, RP4-738P15.4, SNX19P1, RPL7AP15, RP11-57C19.6, ESRRAP1, PSMD10P3, CTD-3222D19.2, NOL8P1, RP11-324H7.1, RPSAP26, RP11-678G14.5, RP11-1072C15.1, ZNF736P10Y, DUX4L11, DUX4L14, DUX4L10, DUX4L15, CENPIP1,
CTB-88F18.4, MTATP6P27, RBMXP2, CTC-422A18.1, GNL2P1, GNAI2P1, LRTM3, RP11-338L22.3, CCDC185, RP11-173A8.2, NDUFA5P2, PTCD2P2, DDX18P5, ADAD1, RP11-74D7.1, REC114, SLC23A3, TSPY2, BARHL2, RP4-654H19.2, CTD-2210A23.1, CTD-2651C21.3, RP11-553E24.1, SOCS5P3, FABP7P2,
CDC37P1, AC002553.4, RP11-317F20.2, PCED1CP, RP11-702C7.1, RP11-641C17.1, RP11-350E12.6, DRD5P1, PSMA3P1, DUX4L12, RP11-731C17.1, DGKZP1, AC072052.7, WASF1P1, CTB-60B18.23, KRT18P61, Z95114.7, RPL21P103, RP11-350O14.18, PPP1R26P4, MUC7, DYDC1, CTAG1B, OR5BH1P, NF1P8,
RP11-325E14.5, RP11-478C6.2, CTAG1A, CTAGE1, SPATA31H1, TRIM43CP, AL133244.1, RP11-801G16.2, RPSA2, RP4-560B9.4, RPL5P13, OR7E24, DND1, RP11-49P4.7, AC016292.3, AC104634.3, RPL29P30, RP11-5A11.2, RP11-433O3.1, OR5AM1P, OR7E55P, RPL23AP28, OR7E21P, NPFF, RP11-144C15.2,
RP11-460I13.6, RP11-744H18.1, RP11-96A1.4, MTCO3P20, RP11-474L11.5, OR2L8, RP11-91A18.1, B3GNT7, CDRT15P1, HMGB1P41, RP11-477J21.2, SRMP2, PSG8, CTC-232P5.4, TRIM49, CTD-2014N11.3, BTNL3, USP17L7, RP3-323K23.3, CTC-448F2.6, RPL31P52, CHCHD2P8, RP11-232L2.1, PHB1P15, RP11-254A17.1,
RPS26P47, MTND2P26, UBE2V2P1, AC010150.1, VN1R108P, RP11-57C13.5, CTC-463N11.1, ZNF688, CAP2P1, OR6C6, GFOD1, LRTM1, RNF17, KLHL18, RP11-456P18.2, GOLGA8DP, ATP5PBP4, AC009302.2, CTD-3092A11.3, CTB-70D19.1, UBBP5, OSTCP8, RPL32P28, OR10AG1, HTATSF1P1,
RP11-397E7.1, GLDCP1, RFESDP1, TRGVB, RBM46, RP11-527L4.9, AP000925.2, RP11-367E12.4, LCMT2, RP11-472I20.6, RPL7AP2, RP11-330C7.3, NEK8, FAM204BP, SENP5, TAS2R15P, SPATA4, BANF1P4, RP11-15B24.5, CD47, RBMY1HP, XRRA1, CATSPERT, AQP2, CDC42P1,
RP1-168P16.3, BTBD9, AKR1C6P, GLRA1, TPTE2P4, RBMY1A1, ARIH2P1, GTF2IP13, CNN2P9, RP11-162A12.3, CTD-2124B8.2, RPS6P2, GOLGA8F, OR9Q1, RP11-114M5.1, SLC25A6P2, RP11-571F15.2, S100B, KCNJ15, PDE6C, PRRG3, CTD-3236F5.1, USP8, TRPC7, FAM186A,
FLYWCH1P1, RP11-432B6.3, AC092642.1, DDX11L10, TATDN2P3, DNAAF19, CTC-422A18.2, RP11-69L16.3, PPATP1, SEPTIN7P1, RP11-2H8.4, COX6CP16, RPL35AP32, SMIM23, CNTF, SLC5A11, RP11-74C1.2, RP11-488L18.6, EIF3KP3, NWD2, SPATA31D4, CFAP251, CH17-64J14.6, KRTAP9-3, RP11-94D20.1,
RBMY1J, ZSWIM5P1, CTD-2302E22.1, UBA52P8, RPS3AP41, TUBA8, RP11-434D2.10, RP11-163O19.8, EEF1A1P3, KIR2DS5, NMBR, CH17-124M20.1, EXOSC3P2, ADCY8, RBMY1B, AL513122.1, RP11-1046B16.1, POM121L1P, RPS15AP34, RP11-350G24.2, CDY2B, TSPY10, BNIP3P16, TNFSF13B, MARCHF6
